rRNA pseudouridine synthesis
Candida albicans SC5314, Gene Ontology annotations

The intramolecular conversion of uridine to pseudouridine in an rRNA molecule.

Identifier: GO:0031118
Parent terms: is a rRNA modification; is a pseudouridine synthesis
Child terms with annotated genes: snoRNA guided rRNA pseudouridine synthesis (1); enzyme-directed rRNA pseudouridine synthesis (3)
Aspect: biological process
Evidence codes: IBA biological aspect of ancestor

Genes annotated directly (3):
- CAALFM_C110620WA (pseudouridine synthase): involved in, IBA
- NHP2 (snoRNA-binding protein): involved in, IBA
- NOP10 (snoRNP complex protein): involved in, IBA

Further genes annotated to more specific terms (4):
CAALFM_C406950WA, GAR1, CAALFM_C107570CA, RIB2
